Organism: Canis lupus familiaris
Source: Gene Ontology annotations
Aspect: molecular function
Evidence codes: IBA biological aspect of ancestor; IEA electronic annotation

Genes annotated directly: enables, IEA; IBA (4):
MAP2K6, MAP2K1, MAP2K5, MAP2K2

Genes annotated directly: enables, IEA (5):
A0A8I3PNN9, BRAF, MAP2K3, MAP2K4, MAP2K7

GO term: MAP kinase kinase activity
Catalysis of the concomitant phosphorylation of threonine (T) and tyrosine (Y) residues in a T-X-Y motif in the activation loop of a MAP kinase (MAPK) substrate.
Identifier: GO:0004708
Synonyms: ERK activator kinase activity; MAPK activator activity; MAPKK activity
Parent terms: is a protein serine/threonine/tyrosine kinase activity
Child terms with annotated genes: JUN kinase kinase activity (2)
